# JNK cascade

Organism: Candida albicans SC5314
Source: Gene Ontology annotations
Aspect: biological process
Evidence codes: IBA biological aspect of ancestor

A MAPK cascade containing at least the JNK (MAPK8) MAP kinase. It starts with the activation of JUN3K (a MAPK3K), which activates JNKK a MAP2K), which in turn activates JNK. The cascade can also contain an additional tier: the upstream MAP4K. The kinases in each tier phosphorylate and activate the kinases in the downstream tier. The JNK cascade is activated by stress signals, as well as by G protein-coupled receptors, growth factors, and cytokines, and results in cellular responses such as cell proliferation, cell differentiation, apoptosis and inflammation.

Genes annotated directly (1):
- STE11 (mitogen-activated protein kinase kinase kinase): involved in, IBA

Identifier: GO:0007254
Synonyms: c-Jun N-terminal kinase cascade; MAPK8 cascade
Parent terms: is a MAPK cascade
